Disease: hereditary spastic paraplegia 86
Species: Danio rerio
Database: Alliance of Genome Resources disease annotations
Description: A hereditary spastic paraplegia characterized by early childhood onset of global developmental delay and early-onset progressive spasticity mainly affecting the lower limbs but also affecting the upper lmbs that has material basis in homozygous or compound heterozygous mutation in the ABHD16A gene on chromosome 6p21.33.
Identifier: DOID:0112342
Synonyms: spastic paraplegia 86 autosomal recessive; SPG86
Parent terms: is a autosomal recessive disease; is a hereditary spastic paraplegia
Evidence codes: IEA electronic annotation

Associated genes (1):
- abhd16a (abhydrolase domain containing 16A, phospholipase): implicated via orthology, IEA based on ABHD16A (Hsa)
